Organism: Mus musculus
Source: Mouse Genome Informatics, Mammalian Phenotype annotations of single-gene genotypes

Genes whose perturbation gives this phenotype (4):
- Cachd1 (cache domain containing 1): Cachd1<em1Kjn>/Cachd1<em1Kjn> PMID:34388681
- Tgfb2 (transforming growth factor, beta 2): Tgfb2<tm1Doe>/Tgfb2<tm1Doe> PMID:9217007
- Rogdi (rogdi homolog): Rogdi<tm1.2Ics>/Rogdi<tm1.2Ics> PMID:38172607
- Chrd (chordin): Chrd<tm1Emdr>/Chrd<tm1Emdr> PMID:12810603

Further genes annotated to more specific terms (4):
- Tbx1 (T-box 1)
- Tcof1 (treacle ribosome biogenesis factor 1)
- Twist1 (twist basic helix-loop-helix transcription factor 1)
- Mn1 (Mn1 proto-oncogene, transcriptional regulator)

Phenotype: small temporal bone
reduced size of the large, irregular bone located at the base and side of the skull
Identifier: MP:0004422
Synonyms: decreased temporal bone length; reduced temporal bone length
Parent terms: is a abnormal temporal bone morphology
Child terms with annotated genes: temporal bone hypoplasia (4)
